GTF2B K562 HG19
Homo sapiens, ChEA3, ENCODE ChIP-seq library

Content: genes bound by the factor in one ENCODE ChIP-seq experiment

Putative targets (1856):
AARS2, ABCA11P, ABCB7, ABCD1, ABHD11, ABHD12, ABHD13, ABT1, ACAT1, ACBD3, ACBD5, ACER2, ACOT13, ACOX1, ACP2, ACSL3, ACTB, ACTG1, ACTL6A, ACTN4, ACTR2, ACTR3B, ACY1, ADAMTS6, ADD2,
ADH5, ADI1, ADPRS, ADSL, AFG2A, AFG2B, AGL, AGO3, AGPS, AHCYL1, AIFM1, AIG1, AKAP10, AKR1A1, AKR7A2, ALDH18A1, ALDH1B1, ALDH2, ALDH4A1, ALDOA, ALDOC, ALG2, ALG8, ALKBH8, AMACR,
AMZ2P1, ANAPC10, ANAPC11, ANAPC13, ANAPC16, ANKRA2, ANKRD13C-DT, ANKRD16, ANKRD18DP, ANKRD40, ANXA1, ANXA2, ANXA4, ANXA5, AP1AR, AP3M1, APC, APOBEC3B, APOBEC3C, APOLD1, APPL2, AQP10, AQR, ARB2A, ARF1,
ARF6, ARFGEF2, ARFIP2, ARG2, ARHGAP5-AS1, ARHGDIA, ARHGEF2, ARL1, ARL8B, ARMC1, ARMC8, ARMCX5-GPRASP2, ARPP19, ARRDC2, ARSK, ASB3, ASPSCR1, ATAD1, ATAD5, ATF7, ATF7IP2, ATG10, ATG14, ATG4A, ATL2,
ATL3, ATN1, ATOX1, ATP13A1, ATP1B3, ATP2B4, ATP5F1C, ATP5F1D, ATP5IF1, ATP5ME, ATP5MF, ATP5MF-PTCD1, ATP5MG, ATP5MK, ATP5PO, ATP6V0E1, ATP6V0E2, ATP6V1G1, ATR, ATXN7L2, AVL9, BACH2, BAGE, BAGE2, BAGE3,
BAGE4, BAGE5, BAIAP2, BAK1, BAMBI, BANF1, BBS4, BBX, BCAS2, BCAT2, BCDIN3D, BCKDHB, BCL10, BCL2L11, BCL2L2, BCL2L2-PABPN1, BCS1L, BDNF-AS, BECN1, BEST1, BEX2, BEX4, BMP2K, BMPR2, BMS1P4,
BORA, BORCS5, BPNT1, BRCA2, BRF2, BRK1, BTD, BTF3L4, BTK, BUD13, BUD23, BUD31, C1QBP, C2CD5, CA8, CALCOCO2, CALM1, CALM2, CALR, CALU, CAPRIN1, CAPZA2, CARS1, CASP8, CAVIN1,
CAVIN2, CBR4, CBX4, CC2D1B, CCAR1, CCDC107, CCDC121, CCDC137, CCDC25, CCDC66, CCDC77, CCDC8, CCDC90B, CCN1, CCNA2, CCNB1IP1, CCNK, CCRL2, CCT6B, CCT8, CD46, CD58, CD59, CD69, CD81,
CD99L2, CDC23, CDC25C, CDC26, CDC27, CDC37L1, CDC42EP1, CDC42EP2, CDC50A, CDHR2, CDK1, CDK6, CDKAL1, CDKN2AIP, CEBPZ, CENPC, CENPF, CENPK, CENPP, CENPV, CEP152, CEP43, CEP68, CEP70, CEP78,
CEP83, CHAC1, CHCHD1, CHCHD5, CHCHD7, CHP1, CHRNA5, CHTF8, CHURC1, CHURC1-FNTB, CIAO2A, CIAPIN1, CIB1, CIP2A, CIRSR, CKB, CKLF, CKLF-CMTM1, CLCC1, CLCN7, CLINT1, CLK1, CLK4, CLNS1A, CLPB,
CLTB, CLTC, CMTR2, CNIH1, CNOT10, CNPPD1, CNPY3, COA7, COCH, COIL, COMMD4, COPS4, COPS5, COPS7B, COQ5, COQ9, CORO1C, COTL1, COX11, COX5A, COX6B1, COX7B, COX7C, COX8A, CPAP,
CPEB2, CPEB3, CPEB4, CPNE1, CPSF2, CR1L, CREB1, CREBZF, CRLS1, CRYBB2P1, CSKMT, CSNK1G3, CSPP1, CSRNP1, CSRNP2, CST3, CSTF2, CSTF3, CTDSPL2, CTH, CTNNB1, CTNNBIP1, CTSC, CTTN, CUEDC2,
CUL2, CUL3, CUL7, CUTC, CWF19L1, CYB561D1, CYB5B, CYP4V2, CYP51A1, CYRIB, DANCR, DAP3, DBF4B, DBI, DCAF10, DCAF12, DCK, DCLRE1B, DCP1A, DCP2, DCTN2, DCTN6, DCUN1D5, DDA1, DDHD2,
DDI2, DDRGK1, DDX10, DDX19A, DDX21, DDX6, DEF6, DEPDC1, DEPDC4, DEPDC7, DFFA, DGAT1, DHX36, DHX38, DIS3L2, DKC1, DKKL1, DLL4, DNAJA1, DNAJA2, DNAJB1, DNAJC1, DNAJC11, DNAJC16, DNAJC19,
DNAJC27-AS1, DNAJC28, DNAJC8, DNAL1, DNASE1L1, DNASE2, DNM1, DNMT1, DNMT3B, DOLPP1, DPH3, DPH7, DPM1, DPP3, DRAM2, DRC8, DRG1, DRG2, DROSHA, DSC2, DSCC1, DSCR4, DSN1, DTX3L, DUS2,
DUSP1, DUSP10, DUSP12, DUSP13B, DUSP14, DUSP5, DYNC1H1, DYNC1I2, DYNC2LI1, DYNLL1, E2F6, EAF1, EARS2, EBLN3P, EBPL, ECE2, ECH1, ECSIT, EDC4, EDEM2, EEF1E1, EEF1G, EEF2, EFCAB11, EFCAB7,
EFHB, EFHC1, EFNA1, EFNA4, EGLN3, EHHADH, EID1, EID2, EIF1AD, EIF2B1, EIF2B3, EIF2B4, EIF2D, EIF2S1, EIF2S3, EIF3H, EIF3I, EIF4A2, EIF4B, EIF4G3, EIF5A, EIF5B, EIPR1, ELF1, ELOA,
EME1, EME2, ENDOD1, ENO1-AS1, ENPP3, ENTPD3-AS1, ENTREP3, ENY2, EPHX1, EPHX2, ERAL1, ERCC5, EREG, ERGIC3, ERI1, ERICH6, ERLEC1, ERN1, ERP44, ERRFI1, ERV3-1, ESCO1, ESD, ETAA1, ETF1,
ETNK1, EXD2, EXOC4, EXOSC3, EXOSC4, EXTL2, EYA3, EZR, FADS1, FAF1, FAHD2A, FAM114A1, FAM120B, FAM124B, FAM13A, FAM13B, FAM168B, FAM24B, FAM53C, FAM8A1, FANCD2, FANCL, FASN, FASTK, FASTKD4,
FAU, FBF1, FBL, FBXL12, FBXL19-AS1, FBXL3, FBXO21, FBXO22, FBXO28, FBXO31, FBXW2, FCGR2A, FCHO2, FDFT1, FDPS, FEM1B, FGFR3, FH, FHL3, FKBP4, FKBPL, FLVCR1, FOS, FOSB, FOXN2,
FPGT, FPGT-TNNI3K, FRG1, FRG1BP, FRS2, FSCN1, FTL, FUNDC1, FYCO1, FYRD1, FZD1, FZD4, G2E3, G3BP2, GABPA, GABRE, GADD45A, GADD45B, GADD45GIP1, GAL, GALK2, GALNT2, GAR1, GATAD1, GATB,
GBA1, GBF1, GCFC2, GCH1, GDAP2, GDF15, GEMIN6, GEMIN7, GET1, GFM1, GFM2, GGA2, GHDC, GIN1, GK5, GLB1, GLCE, GLE1, GLG1, GLMN, GLO1, GLS, GMPR, GMPS, GNA13,
GNAI3, GNPDA2, GOPC, GORASP1, GOT1, GOT2, GPALPP1, GPATCH3, GPATCH4, GPATCH8, GPCPD1, GPN2, GPX4, GRSF1, GSR, GSS, GSTT1, GTF2A2, GTF2E2, GTF2H3, GTPBP10, GTPBP4, GTSF1, GUF1, GUSB,
GXYLT1, GYG1, H1-10, H1-10-AS1, H1-2, H1-3, H1-4, H1-5, H2AC16, H2AC25, H2AC6, H2AC8, H2BC9, H3-3B, H3C1, H3C10, H3C12, H3C2, H3C7, H4C2, H4C3, H4C4, H4C9, HACD3, HADH,
HAT1, HAUS1, HAUS5, HAUS6, HDHD2, HDLBP, HEBP2, HELB, HELLS, HELQ, HELZ, HERPUD2, HES1, HES6, HEXB, HHEX, HIGD1A, HIGD2B, HINT3, HIPK1, HIRIP3, HLTF, HM13, HMGA1, HMGXB3,
HMGXB4, HMOX2, HNRNPA0, HNRNPA1L2, HNRNPAB, HNRNPC, HNRNPK, HOXB6, HPRT1, HPS1, HPS6, HSD17B11, HSF2, HSF2BP, HSP90B1, HSPA14, HSPA4, HSPA9, HSPD1, HTATIP2, HYCC1, HYKK, IARS1, ICAM4, ICE2,
ID2, IDH2, IDH3B, IER3, IER5L, IFI30, IFITM1, IFNGR1, IFRD2, IFT122, IGF2BP1, IK, IKBKB, IKZF4, IMMP2L, ING3, INKA2, INO80D, INTS12, INTS7, INTS8, IPO11, IPO4, IPO7, IPO9,
IQCB1, IQCC, IQGAP1, IRAG1-AS1, IRF1, ISG15, ITCH, ITGB1, ITPR1, IVNS1ABP, JAK1, JKAMP, JMJD4, JMJD6, JPT1, JPT2, JPX, JRK, JRKL, JUN, JUNB, JUND, JUP, KANSL2, KARS1,
KAT6B, KBTBD4, KBTBD8, KCNK5, KCNQ1OT1, KCTD13, KCTD5, KDELR2, KDM4B, KDM5B, KDM5C, KHDC4, KHNYN, KIAA1143, KIAA1328, KIAA1586, KIF11, KIF14, KIF15, KIF20B, KIF23, KIF2C, KIF4A, KIF5B, KIZ,
KLC4, KLF1, KLF10, KLF4, KLHDC4, KLHL23, KLHL24, KLHL28, KLHL42, KMT5A, KPNA4, KPNB1, KPTN, KRR1, KRT19, KRT8, KTI12, LACTB, LACTB2, LAMP2, LARS1, LARS2, LATS1, LBH, LCP1,
LDAF1, LDHB, LDLR, LENG9, LEO1, LGALS1, LGALS8-AS1, LGR4, LIG3, LIG4, LIN7C, LINC00052, LIPT1, LLPH, LMAN2, LMNA, LMO4, LNX2, LONP2, LRCH3, LRCH4, LRRC40, LRRC46, LRRC59, LRRC61,
LRRC8A, LRRFIP2, LRRIQ3, LRWD1, LSM10, LSM14A, LSM3, LUC7L3, LUZP1, LUZP6, LYN, LYPLAL1, LYSMD3, MACROD1, MAD2L1BP, MAEA, MAGEF1, MAGOH, MANBAL, MAP1B, MAP3K3, MAP3K7, MAPK14, MAPK1IP1L, MAPK6,
MARCHF7, MARCKSL1, MAST2, MAT2A, MATCAP2, MAVS, MBNL2, MBTPS1, MBTPS2, MCL1, MCM10, MCM6, MCM8, MCMBP, MCRS1, MCU, MDM4, ME1, ME2, MED10, MED17, MED18, MED21, MED23, MED24,
MED25, MED29, MED4, MED7, MED8, MEF2A, MEGF9, METAP1D, METTL1, METTL14, METTL15, METTL2B, METTL3, METTL6, MFSD11, MFSD12, MGAT2, MGAT4B, MICU1, MIER1, MINDY1, MINDY3, MIR181A2HG, MIR3175, MIR320A,
MIR3615, MIR3652, MIR3945, MIR4442, MIR4453HG, MIR611, MIR632, MIR636, MIX23, MKRN1, MMAA, MMACHC, MMP17, MNAT1, MND1, MOB1B, MOGS, MON2, MPC1, MPI, MPP1, MPZL1, MRE11, MRM2, MRPL15,
MRPL17, MRPL18, MRPL20, MRPL27, MRPL3, MRPL32, MRPL33, MRPL37, MRPL39, MRPL44, MRPL49, MRPL50, MRPL52, MRPL55, MRPL9, MRPS10, MRPS17, MRPS18A, MRPS2, MRPS21, MRPS24, MRPS25, MRPS6, MRPS7, MRPS9,
MRS2, MRTO4, MSX1, MT1X, MTCH2, MTERF1, MTERF4, MTF2, MTFR1, MTPN, MTRF1, MTRR, MTX1, MTX2, MYB, MYEOV, MYL6, MYLIP, MYNN, MYSM1, NAA25, NAA38, NADK2, NAE1, NAF1,
NAGA, NAGPA, NAIF1, NAMPT, NBR2, NCAPD2, NCAPG, NCAPG2, NCDN, NCEH1, NCOA3, NCOR1, NDEL1, NDFIP1, NDRG1, NDST2, NDUFA1, NDUFA13, NDUFA2, NDUFA3, NDUFA5, NDUFA7, NDUFB4, NDUFB5, NDUFB6,
NDUFS5, NDUFS6, NDUFV2, NECAB3, NECAP1, NECAP2, NEDD4, NEK1, NEK7, NEK9, NEMP2, NENF, NF1, NFAT5, NFE2, NFE2L2, NFKBIA, NFX1, NGRN, NHERF1, NICN1, NIPBL, NKAP, NME1-NME2, NME6,
NMU, NOA1, NOB1, NOC3L, NOL10, NOM1, NOP2, NOP53, NOSIP, NPAT, NPC1, NPHP4, NPLOC4, NPM1, NR2C1, NR4A2, NRARP, NRBF2, NRIP3, NSA2, NSDHL, NSMAF, NSMCE1, NSRP1, NSUN3,
NSUN6, NT5DC1, NT5M, NTMT1, NUCLEOLIN, NUDT1, NUDT3, NUDT5, NUDT6, NUDT8, NUDT9, NUF2, NUFIP1, NUP210, NUP62CL, NUP85, NUSAP1, NVL, NXF1, OAT, OAZ1, OFD1, OGFOD2, OGG1, OMA1,
OPA1, OPLAH, ORAI3, ORMDL1, OSBPL6, OSBPL8, OST4, OTUD3, OTUD5, OTUD7B, P2RY1, P4HA2, PA2G4, PABPC4, PACC1, PACRGL, PAK2, PANK4, PAPSS1, PARD6B, PARL, PARP14, PARP4, PBK, PCBP2,
PCCA, PCLAF, PCNA, PCNP, PCSK9, PCYT1A, PDCD2, PDCD6, PDCD7, PDE3B, PDIA3, PDIK1L, PDLIM1, PDLIM5, PDSS2, PDZD11, PDZD8, PEBP1, PECR, PEDS1, PEDS1-UBE2V1, PET117, PEX11G, PEX19, PEX3,
PEX6, PEX7, PFAS, PGAM1, PGAP2, PGAP3, PGBD1, PGD, PGLS, PHKB, PHLDA2, PHOSPHO2, PHYH, PI4K2B, PIGC, PIGF, PIGM, PIGN, PIGW, PIH1D1, PILRB, PIM2, PIP4K2C, PLD1, PLEKHM3,
PLIN3, PLK1, PLPBP, PMAIP1, PML, PMPCA, PMS2, PNN, PNPO, PNPT1, PNRC1, POC5, POFUT3, POLA2, POLG2, POLH, POLI, POLK, POLQ, POLR1C, POLR1E, POLR1F, POLR1H, POLR2C, POLR2L,
POLR3C, POLR3E, POLR3GL, POP4, POP7, POR, POU2F3, PPA2, PPARGC1B, PPCDC, PPDPF, PPID, PPIF, PPIH, PPM1F, PPM1G, PPME1, PPP1CB, PPP1CC, PPP1R15A, PPP1R15B, PPP1R8, PPP2CA, PPP3R1, PQBP1,
PRAME, PRCC, PRCP, PRDX2, PRDX4, PREP, PRIM2, PRIMPOL, PRMT6, PRMT7, PRORP, PROSER1, PRPF19, PRPF8, PRR13, PRRC2C, PRRG1, PSAP, PSEN1, PSMA5, PSMA7, PSMB4, PSMC1, PSMC3IP, PSMC6,
PSMD10, PSMD5, PSMD7, PSMD8, PSPC1, PSPH, PTBP1, PTCD2, PTER, PTGER3, PTMA, PTPA, PTPN1, PTPN11, PTPN18, PTRH2, PTTG1, PUF60, PUM1, PURA, PUS3, PUS7, PXT1, PYGB, QPRT,
QTRT1, RAB11FIP1, RAB18, RAB28, RAB2A, RAB3GAP1, RAB3GAP2, RAB7A, RAB9A, RABEPK, RABGAP1L, RABGGTB, RABL3, RAD23A, RAD23B, RAD51, RALA, RALGAPA1, RAMAC, RANBP10, RANBP2, RARS2, RASA2, RASSF1, RBBP6,
RBM12, RBM18, RBM19, RBM22, RBM23, RBM26-AS1, RBM28, RBM34, RBM43, RBM5, RBM8A, RBMX, RBP5, RBSN, RCC1, RCC2, RCCD1, RCE1, RCHY1, RDH11, RECQL, REL, RELT, REV1, RFC2,
RFC3, RFC5, RFPL4B, RFWD3, RHBDD1, RHOB, RHPN2, RING1, RLF, RLIM, RMI1, RNASEH1-DT, RNASEK, RNASEL, RND1, RNF10, RNF11, RNF113A, RNF141, RNF149, RNF168, RNF19A, RNF24, RNF26, RNF4,
RNF41, RNF43, RNFT1, RNMT, RNPC3, RNU11, RNU12, RNU6ATAC, ROR2, RPA2, RPAP1, RPAP2, RPAP3, RPF2, RPL10A, RPL11, RPL12, RPL13, RPL13A, RPL13AP5, RPL23, RPL24, RPL26, RPL29, RPL3,
RPL30, RPL32, RPL34, RPL36, RPL36A, RPL36A-HNRNPH2, RPL38, RPL5, RPL7, RPL7A, RPN1, RPPH1, RPRD1B, RPS10, RPS10-NUDT3, RPS11, RPS14, RPS15, RPS15A, RPS19, RPS2, RPS20, RPS21, RPS24, RPS26,
RPS27, RPS29, RPS4X, RPS6, RPS6KB1, RPS7, RPS9, RPSA, RPSA2, RPTOR, RPUSD4, RRBP1, RRM2, RRP15, RSL1D1, RTN3, RUSC2, RWDD1, RWDD2B, S100Z, SAAL1, SAE1, SAMSN1, SAP18, SAP30BP,
SAR1B, SARS2, SART3, SAT1, SCAF4, SCAF8, SCAMP2, SCAND2P, SCARB1, SCARNA2, SCLT1, SCLY, SCML2, SCO1, SCRN2, SCRN3, SDC4, SDF4, SDHAF1, SDHAF2, SDSL, SEC22B, SEC23B, SEC24D, SEC62,
SEC63, SELENBP1, SELENOK, SELENOT, SEM1, SEMA7A, SENP6, SEPSECS, SEPTIN7P2, SERP1, SESN1, SETD6, SETDB1, SF1, SF3A2, SF3A3, SF3B3, SF3B5, SFSWAP, SGF29, SGO2, SH3BGR, SH3BGRL2, SHB, SHC1,
SHCBP1, SHQ1, SIAH2, SIRAL1, SIRT1, SKA3, SKAP2, SKIC8, SKP1, SLBP, SLC10A3, SLC11A2, SLC12A2, SLC1A5, SLC20A1, SLC20A2, SLC25A12, SLC25A3, SLC25A32, SLC25A4, SLC25A40, SLC25A5, SLC29A3, SLC30A6, SLC30A9,
SLC35B3, SLC38A10, SLC48A1, SLC4A2, SLC5A3, SLC5A6, SLC6A6, SLC7A6OS, SLC8B1, SLC9A8, SLU7, SMARCD2, SMARCE1, SMC4, SMG7-AS1, SMG8, SMPD2, SMS, SMTN, SMYD5, SNAI1, SNHG11, SNHG3, SNHG7, SNHG8,
SNIP1, SNORD25, SNRNP27, SNRNP48, SNRPA1, SNRPB, SNRPE, SNW1, SNX17, SNX2, SOCS1, SOCS3, SOCS4, SOD1, SOSTDC1, SOX18, SP3, SPAG5, SPATS2, SPC25, SPCS2, SPHK1, SPI1, SPICE1, SPRY4,
SPRYD4, SPTA1, SPTAN1, SRBD1, SRD5A3, SREBF1, SRF, SRFBP1, SRGN, SRRD, SRRM1, SRRM2, SRRT, SRSF11, SRSF3, SRSF5, SS18L2, SSBP1, SSR1, STAG3L4, STAR, STARD7, STAT2, STAT5B, STIL,
STK38L, STOM, STOML2, STRAP, STX16, STX16-NPEPL1, STX18-AS1, STXBP3, STXBP4, STYX, SUB1, SUCLG1, SUCLG2, SUMO1, SUMO3, SUOX, SUPT5H, SURF4, SUZ12, SWT1, SYAP1, SYT10, SZT2, TAB1, TACO1,
TAF12, TAF13, TAF1D, TALDO1, TAMM41, TANGO6, TAOK2, TASP1, TAX1BP3, TBC1D20, TBC1D23, TBCA, TCAF1, TCERG1, TCHP, TCP1, TCTA, TCTN1, TDG, TEFM, TENT2, TENT5A, TENT5C, TEP1, TERC,
TERF2, TERF2IP, TES, TESMIN, TFPI, TFPT, TFR2, TGS1, THAP1, THAP6, THAP7-AS1, THAP9, THOC1, THOC2, THRB, THSD1P1, THUMPD1, TIAL1, TIGD1, TIGD3, TIGD7, TIMM17A, TIMMDC1, TIPRL, TJAP1,
TK1, TM7SF2, TMBIM6, TMED1, TMED10, TMED9, TMEM100, TMEM101, TMEM106B, TMEM116, TMEM126A, TMEM135, TMEM14C, TMEM161A, TMEM165, TMEM184C, TMEM208, TMEM234, TMEM33, TMEM39B, TMEM59, TMEM62, TMEM97, TMF1, TMOD3,
TMSB10, TNFRSF10A, TNFRSF1B, TNFSF9, TNPO1, TOMM20, TOMM22, TOMM34, TOMM7, TOMM70, TOPORS, TOR1A, TOR1AIP2, TOR1B, TOR2A, TP53TG1, TPCN1, TPGS2, TPRKB, TPX2, TRAF4, TRAF6, TRAFD1, TRAPPC11, TRAPPC12,
TRAPPC4, TRIB1, TRIM24, TRIM38, TRIM4, TRIM58, TRIT1, TRMT1, TRMT11, TRMT1L, TRNAU1AP, TRPS1, TRUB2, TSC1, TSFM, TSLIG3B, TSNAX, TSNAX-DISC1, TTC1, TTC17, TTC21A, TTC27, TTC31, TTK, TTLL13,
TUBB2A, TUBB6, TUBGCP3, TUBGCP5, TUFT1, TUT7, TWF1, TXNDC9, TYW1, TYW2, UBA1, UBA6-DT, UBAC2-AS1, UBAP1, UBASH3A, UBE2A, UBE2D2, UBE2J1, UBE2K, UBE2T, UBE2V1, UBE2V2, UBE2Z, UBL5, UBQLN1,
UBQLN2, UBR1, UBR2, UBXN4, UFD1, UFL1, UHRF2, UIMC1, UNC45A, UNC79, UQCRC1, UQCRQ, USE1, USP16, USP22, USP33, USP39, UTP14A, UTP20, UTP23, UTP25, UTP3, UTP4, UVRAG, UVSSA,
VASN, VASP, VBP1, VCF1, VCL, VCPKMT, VDAC2, VGF, VMA12, VMA21, VMP1, VPS11, VPS13B, VPS25, VPS28, VPS33A, VPS33B, VPS4B, VRK1, VRK2, VTA1, VTI1A, VTRNA1-2, VWA8, WARS1,
WASHC4, WDHD1, WDPCP, WDR13, WDR20, WDR25, WDR27, WDR31, WDR44, WDR45, WDR48, WDR53, WDR55, WDR59, WDR89, WDTC1, WRAP73, WSB1, WTAP, XIST, XPC, XPO1, XRCC2, XRCC5, XRRA1,
XTBD1, YAE1, YARS2, YIPF3, YIPF4, YOD1, YTHDC1, YWHAE, YWHAG, ZBED8L, ZBTB11, ZBTB5, ZBTB6, ZBTB7A, ZC3H13, ZC3H15, ZC3H18, ZC3H8, ZCCHC4, ZCCHC9, ZDHHC4, ZFAND1, ZFAT, ZKSCAN1, ZKSCAN3,
ZMYM5, ZMYND8, ZNF101, ZNF107, ZNF121, ZNF138, ZNF143, ZNF182, ZNF20, ZNF207, ZNF224, ZNF253, ZNF266, ZNF267, ZNF271P, ZNF273, ZNF280A, ZNF280D, ZNF283, ZNF3, ZNF322, ZNF394, ZNF397, ZNF41, ZNF425,
ZNF429, ZNF431, ZNF44, ZNF441, ZNF451, ZNF473, ZNF490, ZNF493, ZNF507, ZNF512, ZNF546, ZNF555, ZNF564, ZNF565, ZNF566, ZNF573, ZNF589, ZNF593, ZNF626, ZNF627, ZNF629, ZNF638, ZNF646, ZNF665, ZNF668,
ZNF669, ZNF670, ZNF670-ZNF695, ZNF674, ZNF675, ZNF680, ZNF681, ZNF691, ZNF695, ZNF700, ZNF714, ZNF75A, ZNF774, ZNF789, ZNF81, ZNF823, ZNF826P, ZNF830, ZNF843, ZNF844, ZNF878, ZNF92, ZNHIT3, ZRANB2-AS1, ZSCAN32,
ZSCAN9, ZSWIM3, ZSWIM7, ZWINT, ZYG11B, ZYX
